IL2R(WBbt:0004539)
Caenorhabditis elegans, WormEnrichr library Anatomic Associations WormBase 2018

Set type: genes associated with an anatomical structure

Genes (24):
- ace-3 (Carboxylic ester hydrolase)
- ace-4 (Carboxylic ester hydrolase)
- cha-1 (Choline O-acetyltransferase)
- cho-1 (High-affinity choline transporter 1)
- daf-25 (Dauer abnormal formation protein 25)
- daf-37 (G-protein coupled receptor daf-37)
- daf-38 (G-protein coupled receptor daf-38)
- dop-6 (G-protein coupled receptors family 1 profile domain-containing protein)
- dyf-3 (Clusterin-associated protein 1 homolog)
- efn-2 (Ephrin RBD domain-containing protein)
- gcy-19 (Guanylate cyclase)
- inx-18 (Innexin)
- kpc-1 (Furin-like protease kpc-1)
- mapk-15 (Mitogen-activated protein kinase 15)
- nas-13 (Zinc metalloproteinase nas-13)
- ncr-1 (NPC intracellular cholesterol transporter 1 homolog 1)
- npr-1 (Neuropeptide receptor npr-1)
- npr-5 (G-protein coupled receptors family 1 profile domain-containing protein)
- osm-3 (Osmotic avoidance abnormal protein 3)
- pnc-1 (nicotinamidase)
- srab-12 (Serpentine Receptor, class AB (class A-like))
- unc-103 (Cyclic nucleotide-binding domain-containing protein;Potassium voltage-gated channel unc-103)
- unc-17 (Vesicular acetylcholine transporter unc-17)
- unc-5 (Netrin receptor unc-5)
